perinuclear endoplasmic reticulum
Homo sapiens, Gene Ontology annotations

The portion of endoplasmic reticulum, the intracellular network of tubules and cisternae, that occurs near the nucleus. The lumen of the perinuclear endoplasmic reticulum is contiguous with the nuclear envelope lumen (also called perinuclear space), the region between the inner and outer nuclear membranes.

Identifier: GO:0097038
Synonyms: perinuclear ER
Parent terms: is a cellular anatomical structure; part of endoplasmic reticulum; part of perinuclear region of cytoplasm
Child terms with annotated genes: perinuclear endoplasmic reticulum lumen (1); perinuclear endoplasmic reticulum membrane (4)
Aspect: cellular component
Evidence codes: IBA biological aspect of ancestor; IDA direct assay; IEA electronic annotation; ISS sequence or structural similarity

Genes annotated directly (15):
- FYN (FYN proto-oncogene, Src family tyrosine kinase): located in, IEA; ISS (part of cardiac muscle cell) PMID:27525436
- NOX4 (NADPH oxidase 4): located in, ISS (part of cardiac muscle cell) PMID:27525436
- BCAP31 (B cell receptor associated protein 31): located in, IDA PMID:25854864
- OSBPL7 (oxysterol binding protein like 7): is active in, IBA | located in, IDA PMID:14593528; IEA
- DBI (diazepam binding inhibitor, acyl-CoA binding protein): located in, IDA PMID:21698759
- SYT6 (synaptotagmin 6): located in, ISS
- ADAM10 (ADAM metallopeptidase domain 10): located in, IDA PMID:23091066
- CYBB (cytochrome b-245 beta chain): located in, IEA
- CYBA (cytochrome b-245 alpha chain): located in, IEA
- CAPN2 (calpain 2): located in, IDA PMID:14559243
- GDPD5 (glycerophosphodiester phosphodiesterase domain containing 5): part of, IEA
- CISD2 (CDGSH iron sulfur domain 2): located in, IDA PMID:17376863
- TRIM13 (tripartite motif containing 13): located in, IDA PMID:17314412; IDA PMID:22178386
- OSBPL6 (oxysterol binding protein like 6): is active in, IBA | located in, IDA PMID:14593528; IEA
- OSBPL3 (oxysterol binding protein like 3): is active in, IBA | located in, IDA PMID:14593528; IEA

Genes annotated directly: is active in, IBA (4):
- OSBPL1A (oxysterol binding protein like 1A)
- OSBP (oxysterol binding protein)
- OSBP2 (oxysterol binding protein 2)
- OSBPL2 (oxysterol binding protein like 2)

Further genes annotated to more specific terms (5):
- CLU (clusterin)
- DGAT2 (diacylglycerol O-acyltransferase 2)
- MOGAT2 (monoacylglycerol O-acyltransferase 2)
- MOGAT3 (monoacylglycerol O-acyltransferase 3)
- PIK3R1 (phosphoinositide-3-kinase regulatory subunit 1)
